Organism: Homo sapiens
Source: DisGeNET, all sources
Class: Finding

Score 0.1 to 0.3 (50):
AR BRAF CHRM3 CYP11A1 DCC DUSP6 ERCC3 FGF8 FGFR1 FSHR NR5A1 ANOS1 LMNA PTPN11 RAF1 SOX9 SOX10 SRD5A2 SRY TACR3 TBX3 WRN HESX1 FGF17 BMP15
HS6ST1 CUL7 SEMA3A PNPLA6 OBSL1 SPIDR FLRT3 NSMF BSCL2 PSMC3IP RNF216 IL17RD CHD7 WDR11 MRPS22 NUP107 PROK2 SPRY4 CCDC8 KISS1R PROKR2 MPLKIP CCDC141 FEZF1 GTF2H5

Disease: Decreased fertility
UMLS: C0520927
